ACAUUCA
Rattus norvegicus, miEAA, miRBase Seed family mature

microRNAs (4):
rno-miR-181c-5p rno-miR-181a-5p rno-miR-181d-5p rno-miR-181b-5p
